Disease: lymphedema
Species: Xenopus tropicalis
Database: Alliance of Genome Resources disease annotations
Description: A lymphatic system disease that is characterized by the abnormal accumulation of lymph fluid in the body's tissues, leading to swelling.
Identifier: DOID:4977
Synonyms: early onset lymphedema; lymphatic edema; lymphedemas; lymphoedema; Nonne Milroy disease; Nonne Milroy lymphedema
Parent terms: is a lymphatic system disease
Child terms with annotated genes: yellow nail syndrome (1); hereditary lymphedema (10); microcephaly with or without chorioretinopathy, lymphedema, or mental retardation (1); Hennekam syndrome (3); ectodermal dysplasia and immunodeficiency 1 (1); hypotrichosis-lymphedema-telangiectasia syndrome (1); lymphedema-distichiasis syndrome (1)
Evidence codes: IEA electronic annotation

Associated genes (4):
- foxc2 (forkhead box C2): implicated via orthology, IEA based on FOXC2 (Hsa)
- gjc2 (gap junction protein gamma 2): implicated via orthology, IEA based on GJC2 (Hsa)
- acta2 (actin alpha 2, smooth muscle): marker via orthology, IEA based on ACTA2 (Hsa)
- ptpn14 (protein tyrosine phosphatase, non-receptor type 14): implicated via orthology, IEA based on PTPN14 (Hsa)

Further genes annotated to more specific terms (15):
- adamts3 (ADAM metallopeptidase with thrombospondin type 1 motif 3)
- calcrl (calcitonin receptor like receptor)
- ccbe1 (collagen and calcium binding EGF domains 1)
- celsr1 (cadherin EGF LAG seven-pass G-type receptor 1)
- ephb4 (EPH receptor B4)
- erg (v-ets avian erythroblastosis virus E26 oncogene homolog)
- fat4 (FAT atypical cadherin 4)
- flt4 (fms related tyrosine kinase 4)
- ikbkg (inhibitor of nuclear factor kappa B kinase subunit gamma)
- kif11 (kinesin family member 11)
- mdfic (MyoD family inhibitor domain containing)
- piezo1 (piezo-type mechanosensitive ion channel component 1)
- sox18 (SRY-box 18)
- thsd1 (thrombospondin type 1 domain containing 1)
- tie1 (tyrosine kinase with immunoglobulin like and EGF like domains 1)
